Organism: Drosophila melanogaster
Source: Gene Ontology annotations
Aspect: biological process
Evidence codes: ISS sequence or structural similarity

Genes annotated directly (2):
- CG4884 (uncharacterized protein): involved in, ISS
- CG30100 (uncharacterized protein): involved in, ISS

GO term: rescue of stalled mitochondrial ribosome
A process of mitochondrial translational elongation that takes place when a mitochondrial ribosome has stalled during translation, and results in freeing the ribosome from the stalled translation complex.
Identifier: GO:7770016
Parent terms: is a mitochondrial translational elongation; is a rescue of stalled cytosolic ribosome
